Organism: Caenorhabditis elegans
Source: Alliance of Genome Resources disease annotations
Evidence codes: IEA electronic annotation

Associated genes (1):
- ZK563.2 (Sodium-dependent phosphate transport protein 2B): implicated via orthology, IEA based on SLC34A2 (Hsa)

Disease: pulmonary alveolar microlithiasis
A lung disease that is characterized the accumulation of tiny fragments of calcium phosphate gradually accumulate in the alveoli of the lungs.
Identifier: DOID:12117
Synonyms: SLC34A2-related condition
Parent terms: is a calcinosis; is a lung disease
